GO term: retrograde transport, endosome to Golgi
Species: Aspergillus nidulans FGSC A4
Database: Gene Ontology annotations
Description: The directed movement of membrane-bounded vesicles from endosomes back to the trans-Golgi network where they are recycled for further rounds of transport.
Identifier: GO:0042147
Synonyms: retrograde (endosome to Golgi) transport
Parent terms: is a endosomal transport; is a cytosolic transport
Child terms with annotated genes: early endosome to Golgi transport (3); late endosome to Golgi transport (1)
Aspect: biological process
Evidence codes: IBA biological aspect of ancestor; IEA electronic annotation

Genes annotated directly (2):
- snx41: involved in, IEA
- ANIA_03015 (COG1/VPS51 family protein): involved in, IEA

Genes annotated directly: involved in, IBA (13):
ANIA_10839, ANIA_06289, ANIA_06598, ANIA_07602, ANIA_03643, ANIA_09356, ANIA_04014, ANIA_00063, ANIA_01973, ANIA_03136, ANIA_04537, dop1, ANIA_01283

Genes annotated directly: involved in, IBA; IEA (10):
ANIA_01341, ANIA_02224, ANIA_02736, ANIA_03594, ANIA_03642, ANIA_04951, ANIA_06544, ANIA_06546, ANIA_07993, mvp1

Further genes annotated to more specific terms (4):
- ANIA_11500 (TRAPP subunit TRS20)
- ANIA_06533 (protein hypA)
- ANIA_10594 (sorting nexin-3)
- ANIA_01038 (transport protein particle complex II subunit TRS130)
